SH2 domain binding
Homo sapiens, Harmonizome dataset GO Molecular Function Annotations 2023

Interacting selectively and non-covalently with a SH2 domain (Src homology 2) of a protein, a protein domain of about 100 amino-acid residues and belonging to the alpha + beta domain class. (Gene Ontology, GO_0042169)

Link: http://amigo.geneontology.org/amigo/term/GO:0042169
Set type: molecular function
Association: gene-molecular function associations from curated gene annotations
Measurement: association by literature curation

Genes (32):
- ARHGAP5 (Rho GTPase activating protein 5)
- BLNK (B cell linker)
- NUP62 (nucleoporin 62)
- RACK1 (receptor for activated C kinase 1)
- PAG1 (phosphoprotein membrane anchor with glycosphingolipid microdomains 1)
- LAT2 (linker for activation of T cells family member 2)
- SH3PXD2B (SH3 and PX domains 2B)
- AFAP1L2 (actin filament associated protein 1 like 2)
- GPI (glucose-6-phosphate isomerase)
- RUFY1 (RUN and FYVE domain containing 1)
- SIGLEC10 (sialic acid binding Ig like lectin 10)
- SRC (SRC proto-oncogene, non-receptor tyrosine kinase)
- JAK2 (Janus kinase 2)
- IRS1 (insulin receptor substrate 1)
- DAG1 (dystroglycan 1)
- LCK (LCK proto-oncogene, Src family tyrosine kinase)
- SKAP1 (src kinase associated phosphoprotein 1)
- LAX1 (lymphocyte transmembrane adaptor 1)
- CRK (CRK proto-oncogene, adaptor protein)
- SQSTM1 (sequestosome 1)
- TRPV4 (transient receptor potential cation channel subfamily V member 4)
- KHDRBS1 (KH RNA binding domain containing, signal transduction associated 1)
- CCDC88A (coiled-coil and HOOK domain protein 88A)
- DYNLL1 (dynein light chain LC8-type 1)
- INPPL1 (inositol polyphosphate phosphatase like 1)
- AFAP1 (actin filament associated protein 1)
- PTK2 (protein tyrosine kinase 2)
- SH2B2 (SH2B adaptor protein 2)
- SIT1 (signaling threshold regulating transmembrane adaptor 1)
- ABL1 (ABL proto-oncogene 1, non-receptor tyrosine kinase)
- SLAMF1 (signaling lymphocytic activation molecule family member 1)
- LILRB1 (leukocyte immunoglobulin like receptor B1)
